# adult antennal lobe projection neuron VL2a adPN

Organism: Drosophila melanogaster
Source: Alliance of Genome Resources curated wild-type expression

Adult uniglomerular antennal lobe projection neuron from the ad neuroblast lineage with dendrites that mainly innervate antennal lobe glomerulus VL2a. It is born from the tenth division of neuroblast ALad1 during embryogenesis (Yu et al., 2010). It innervates the antero-ventral lateral horn (Grosjean et al., 2011). Its terminals in this region overlap extensively with the terminals of DA1 and VA1lm projection neurons, which have been implicated in a pheromone-sensing pathway (Jefferis et al., 2007). There is one of these per hemisphere, it fasciculates with the medial antennal lobe tract and it is cholinergic (Bates et al., 2020).

Genes expressed here (2):
- acj6 (abnormal chemosensory jump 6): (adult stage, in situ reporter) PMID:20808769
- Eaat2 (Excitatory amino acid transporter 2): (adult stage, in situ reporter) PMID:21484805

Identifier: FBbt:00100380
Synonyms: VL2a adPN; VL2a_adPN
Parent terms: is a persistent antennal lobe projection neuron; is a antennal lobe projection neuron to mushroom body; is a adult antennal lobe projection neuron to lateral horn; is a adult cholinergic neuron; is a adult antennal lobe projection neuron VL2a; is a adult uniglomerular antennal lobe projection neuron adPN
